# NONHSAG044791

Organism: Homo sapiens
Source: miEAA, NPInter precursor

microRNAs (2):
- hsa-mir-107
- hsa-mir-6838
